# cytidine transport

Organism: Saccharomyces cerevisiae S288C
Source: Gene Ontology annotations
Aspect: biological process
Evidence codes: IDA direct assay; IMP mutant phenotype

The directed movement of cytidine, cytosine riboside, into, out of or within a cell, or between cells, by means of some agent such as a transporter or pore.

Genes annotated directly (1):
- FCY2 (purine-cytosine permease): involved in, IDA PMID:10501935; IMP PMID:10501935

Identifier: GO:0015861
Parent terms: is a pyrimidine nucleoside transport
